GPR18
Homo sapiens, Enrichr library BioPlex 2017

Set type: proteins that physically interact with the named protein or belong to its complex
Resource: http://bioplex.hms.harvard.edu/

Genes (10):
- CALML3 (calmodulin like 3)
- NCCRP1 (NCCRP1, F-box associated domain containing)
- HAL (histidine ammonia-lyase)
- ALDH3A1 (aldehyde dehydrogenase 3 family member A1)
- CALML5 (calmodulin like 5)
- POF1B (POF1B actin binding protein)
- SERPINB4 (serpin family B member 4)
- SERPINB3 (serpin family B member 3)
- ARG1 (arginase 1)
- SERPINB5 (serpin family B member 5)
